Organism: Danio rerio
Source: FishEnrichr library GO Biological Process GeneRIF Predicted zscore
Set type: genes predicted for the term from their co-expression with genes already linked to it

Genes (50):
- ajuba (ajuba LIM protein)
- akt2 (AKT serine/threonine kinase 2)
- amotl2a (angiomotin like 2a)
- cavin1b (caveolae associated protein 1b)
- cd2ap (CD2 associated protein)
- cemip2 (cell migration inducing hyaluronidase 2)
- cfl1l (cofilin 1 (non-muscle), like)
- col18a1a (collagen type XVIII alpha 1 chain a)
- col1a1b (collagen, type I, alpha 1b)
- creb3l2 (cAMP responsive element binding protein 3 like 2)
- csnk1da (casein kinase 1, delta a)
- ctnna1 (catenin alpha 1)
- cxadr (CXADR cell adhesion molecule)
- dlx3b (distal-less homeobox 3b)
- dtnba (dystrobrevin, beta a)
- dusp6 (dual specificity phosphatase 6)
- ehd1b (EH domain containing 1b)
- ephb4b (eph receptor B4b)
- fzd2 (frizzled class receptor 2)
- gpc4 (glypican 4)
- igf2b (insulin like growth factor 2b)
- inppl1a (inositol polyphosphate phosphatase like 1a)
- ism1 (isthmin 1)
- jupa (junction plakoglobin a)
- krt8 (keratin 8)
- lum (lumican)
- mdm2 (MDM2 proto-oncogene)
- mmp14b (matrix metallopeptidase 14b (membrane-inserted))
- mthfd1b (methylenetetrahydrofolate dehydrogenase (NADP+ dependent) 1b)
- myh9a (myosin, heavy chain 9a, non-muscle)
- myo1cb (myosin Ic, paralog b)
- naca (nascent polypeptide associated complex subunit alpha)
- net1 (neuroepithelial cell transforming 1)
- pak2a (p21 protein (Cdc42/Rac)-activated kinase 2a)
- pard6gb (par-6 family cell polarity regulator gamma b)
- plod1a (procollagen-lysine, 2-oxoglutarate 5-dioxygenase 1a)
- plxnb2a.1 (plexin b2a, tandem duplicate 1)
- rab11a (RAB11a, member RAS oncogene family)
- rock2a (rho-associated, coiled-coil containing protein kinase 2a)
- rpl5a (ribosomal protein L5a)
- sdc2 (syndecan 2)
- slc26a2 (solute carrier family 26 member 2)
- tgfb3 (transforming growth factor, beta 3)
- tp53bp2a (tumor protein p53 binding protein, 2a)
- tp63 (tumor protein p63)
- trpv4 (transient receptor potential cation channel, subfamily V, member 4)
- vclb (vinculin b)
- wls (Wnt ligand secretion mediator)
- yap1 (Yes1 associated transcriptional regulator)
- ybx1 (Y box binding protein 1)

Gene set: regulation of lipid storage (GO:0010883)
